Gene list: papss1
Organism: Homo sapiens
Source: Harmonizome dataset GeneRIF Biological Term Annotations
Set type: biological term
Association: gene-biological term associations from literature-supported statements describing functions of genes
Measurement: association by literature curation
3'-phosphoadenosine 5'-phosphosulfate synthase 1. Three-prime-phosphoadenosine 5-prime-phosphosulfate (PAPS) is the sulfate donor cosubstrate for all sulfotransferase (SULT) enzymes (Xu et al., 2000 [PubMed 10679223]). SULTs catalyze the sulfate conjugation of many endogenous and exogenous compounds, including drugs and other xenobiotics. In humans, PAPS is synthesized from adenosine 5-prime triphosphate (ATP) and inorganic sulfate by 2 isoforms, PAPSS1 and PAPSS2 (MIM 603005).[supplied by OMIM, Mar 2008] (NCBI Entrez Gene Database, 9061)

Genes (2):
PAPSS1, SULT1E1
